# High, narrow palate

Organism: Homo sapiens
Source: Enrichr library DisGeNET
Set type: genes associated with a disease
Resource: https://www.disgenet.org

Genes (66):
- MKKS (MKKS centrosomal shuttling protein)
- ORC6 (origin recognition complex subunit 6)
- WNT5A (Wnt family member 5A)
- SMS (spermine synthase)
- RECQL4 (RecQ like helicase 4)
- BCOR (BCL6 corepressor)
- INSR (insulin receptor)
- SMARCA2 (SWI/SNF related BAF chromatin remodeling complex subunit ATPase 2)
- BBS1 (Bardet-Biedl syndrome 1)
- PEX5 (peroxisomal biogenesis factor 5)
- CDC45 (cell division cycle 45)
- PTPN11 (protein tyrosine phosphatase non-receptor type 11)
- DVL3 (dishevelled segment polarity protein 3)
- FIG4 (FIG4 phosphoinositide 5-phosphatase)
- DOK7 (docking protein 7)
- ORC1 (origin recognition complex subunit 1)
- VPS13B (vacuolar protein sorting 13 homolog B)
- MUSK (muscle associated receptor tyrosine kinase)
- GNE (glucosamine (UDP-N-acetyl)-2-epimerase/N-acetylmannosamine kinase)
- ATP7A (ATPase copper transporting alpha)
- VAC14 (VAC14 component of PIKFYVE complex)
- CNTN1 (contactin 1)
- NSD1 (nuclear receptor binding SET domain protein 1)
- PIEZO2 (piezo type mechanosensitive ion channel component 2)
- FZD2 (frizzled class receptor 2)
- ERMARD (ER membrane associated RNA degradation)
- CDC6 (cell division cycle 6)
- KCNJ6 (potassium inwardly rectifying channel subfamily J member 6)
- NOTCH3 (notch receptor 3)
- BRAF (B-Raf proto-oncogene, serine/threonine kinase)
- NONO (non-POU domain containing octamer binding)
- PEX1 (peroxisomal biogenesis factor 1)
- GPC4 (glypican 4)
- DVL1 (dishevelled segment polarity protein 1)
- FBN1 (fibrillin 1)
- CCDC22 (CCC complex scaffolding subunit CCDC22)
- RUNX2 (RUNX family transcription factor 2)
- DPM1 (dolichyl-phosphate mannosyltransferase subunit 1, catalytic)
- CDT1 (chromatin licensing and DNA replication factor 1)
- SKI (SKI proto-oncogene)
- TBX1 (T-box transcription factor 1)
- ORC4 (origin recognition complex subunit 4)
- FGFR3 (fibroblast growth factor receptor 3)
- AMER1 (APC membrane recruitment protein 1)
- GPC3 (glypican 3)
- TCTN3 (tectonic family member 3)
- SMG9 (SMG9 nonsense mediated mRNA decay factor)
- IFT122 (intraflagellar transport 122)
- RET (ret proto-oncogene)
- NAA10 (N-alpha-acetyltransferase 10, NatA catalytic subunit)
- KDM5C (lysine demethylase 5C)
- UBE3B (ubiquitin protein ligase E3B)
- WASHC5 (WASH complex subunit 5)
- GMNN (geminin DNA replication inhibitor)
- PCLO (piccolo presynaptic cytomatrix protein)
- RAPSN (receptor associated protein of the synapse)
- DIS3L2 (DIS3 like 3'-5' exoribonuclease 2)
- NIPBL (NIPBL cohesin loading factor)
- SCARF2 (scavenger receptor class F member 2)
- SDCCAG8 (SHH signaling and ciliogenesis regulator SDCCAG8)
- BBS4 (Bardet-Biedl syndrome 4)
- SPRED1 (sprouty related EVH1 domain containing 1)
- MAP2K1 (mitogen-activated protein kinase kinase 1)
- MAP3K7 (mitogen-activated protein kinase kinase kinase 7)
- ABCC6 (ATP binding cassette subfamily C member 6)
- SIN3A (SIN3 transcription regulator family member A)
